# Phencyclidine

Organism: Homo sapiens
Source: Harmonizome dataset CTD Gene-Chemical Interactions
Set type: chemical
Association: gene-chemical associations by manual literature curation
Measurement: association by literature curation

A member of the class of piperidines that is piperidine in which the nitrogen is substituted with a 1-phenylcyclohexyl group. Formerly used as an anaesthetic agent, it exhibits both hallucinogenic and neurotoxic effects. (Chemical Entities of Biological Interest Ontology, CHEBI_8058)

Genes (19):
CASP3, CYP2B6, CYP2C19, CYP2C8, CYP2C9, CYP2D6, CYP3A4, CYP3A5, DRD1, DRD2, FOS, FOSB, GRIN2A, HMOX1, HTR2A, JUND, NTSR1, SRF, TH

Link: http://ctdbase.org/detail.go?type=chem&acc=D010622
